# Biliary tract cancer

Organism: Homo sapiens
Source: Enrichr library Rare Diseases GeneRIF Gene Lists
Set type: genes associated with a disease
Resource: https://www.ncbi.nlm.nih.gov/gene/about-generif

Genes (142):
- HTATIP2 (HIV-1 Tat interactive protein 2)
- MIR122 (microRNA 122)
- H19 (H19 imprinted maternally expressed transcript)
- VIM (vimentin)
- BMI1 (BMI1 proto-oncogene, polycomb ring finger)
- MSLN (mesothelin)
- L1CAM (L1 cell adhesion molecule)
- PTEN (phosphatase and tensin homolog)
- SLC2A1 (solute carrier family 2 member 1)
- LAMC2 (laminin subunit gamma 2)
- CDX2 (caudal type homeobox 2)
- BECN1 (beclin 1)
- MIR21 (microRNA 21)
- EZH2 (enhancer of zeste 2 polycomb repressive complex 2 subunit)
- ABCB4 (ATP binding cassette subfamily B member 4)
- SALL4 (spalt like transcription factor 4)
- MTOR (mechanistic target of rapamycin kinase)
- TP53 (tumor protein p53)
- CDH3 (cadherin 3)
- S100A4 (S100 calcium binding protein A4)
- PBRM1 (polybromo 1)
- NFE2L2 (NFE2 like bZIP transcription factor 2)
- MTDH (metadherin)
- CDKN1B (cyclin dependent kinase inhibitor 1B)
- DPYD (dihydropyrimidine dehydrogenase)
- LAPTM4B (lysosomal protein transmembrane 4 beta)
- MME (membrane metalloendopeptidase)
- MTHFR (methylenetetrahydrofolate reductase)
- PSCA (prostate stem cell antigen)
- BBC3 (BCL2 binding component 3)
- STMN1 (stathmin 1)
- HIF1A (hypoxia inducible factor 1 subunit alpha)
- MCL1 (MCL1 apoptosis regulator, BCL2 family member)
- GPC3 (glypican 3)
- GNAS (GNAS complex locus)
- IGF2BP3 (insulin like growth factor 2 mRNA binding protein 3)
- VEGFA (vascular endothelial growth factor A)
- EPCAM (epithelial cell adhesion molecule)
- KRT20 (keratin 20)
- NQO1 (NAD(P)H quinone dehydrogenase 1)
- XIAP (X-linked inhibitor of apoptosis)
- ROS1 (ROS proto-oncogene 1, receptor tyrosine kinase)
- IGF1R (insulin like growth factor 1 receptor)
- BAP1 (BRCA1 associated deubiquitinase 1)
- MKI67 (marker of proliferation Ki-67)
- PTGS2 (prostaglandin-endoperoxide synthase 2)
- CCN2 (cellular communication network factor 2)
- MSH2 (mutS homolog 2)
- MET (MET proto-oncogene, receptor tyrosine kinase)
- CETP (cholesteryl ester transfer protein)
- PRDX1 (peroxiredoxin 1)
- WIF1 (Wnt inhibitory factor 1)
- BIRC5 (baculoviral IAP repeat containing 5)
- ERCC1 (ERCC excision repair 1, endonuclease non-catalytic subunit)
- ABCG8 (ATP binding cassette subfamily G member 8)
- CDH2 (cadherin 2)
- TLR4 (toll like receptor 4)
- MAPK1 (mitogen-activated protein kinase 1)
- SMAD4 (SMAD family member 4)
- NFKB1 (nuclear factor kappa B subunit 1)
- VEGFD (vascular endothelial growth factor D)
- MYC (MYC proto-oncogene, bHLH transcription factor)
- NR1H4 (nuclear receptor subfamily 1 group H member 4)
- BCL2 (BCL2 apoptosis regulator)
- CD44 (CD44 molecule (IN blood group))
- FOXM1 (forkhead box M1)
- CRP (C-reactive protein)
- GLI1 (GLI family zinc finger 1)
- VHL (von Hippel-Lindau tumor suppressor)
- CXCR4 (C-X-C motif chemokine receptor 4)
- CD274 (CD274 molecule)
- SLC7A5 (solute carrier family 7 member 5)
- FGFR2 (fibroblast growth factor receptor 2)
- MMP9 (matrix metallopeptidase 9)
- CDH1 (cadherin 1)
- ESR2 (estrogen receptor 2)
- IDH1 (isocitrate dehydrogenase (NADP(+)) 1)
- CCKAR (cholecystokinin A receptor)
- SLC29A1 (solute carrier family 29 member 1 (Augustine blood group))
- MUC1 (mucin 1, cell surface associated)
- CXCL8 (C-X-C motif chemokine ligand 8)
- PROM1 (prominin 1)
- HDGF (heparin binding growth factor)
- MIR26A1 (microRNA 26a-1)
- NKX2-1 (NK2 homeobox 1)
- CLIC1 (CLIC family member 1)
- PKM (pyruvate kinase M1/2)
- MUC5AC (mucin 5AC, oligomeric mucus/gel-forming)
- HDAC1 (histone deacetylase 1)
- TLR2 (toll like receptor 2)
- CD24 (CD24 molecule)
- OGG1 (8-oxoguanine DNA glycosylase)
- MALAT1 (metastasis associated lung adenocarcinoma transcript 1)
- TGFB1 (transforming growth factor beta 1)
- MAPK3 (mitogen-activated protein kinase 3)
- PDGFB (platelet derived growth factor subunit B)
- HMGA2 (high mobility group AT-hook 2)
- IL6 (interleukin 6)
- MIR145 (microRNA 145)
- EZR (ezrin)
- CTNNB1 (catenin beta 1)
- ARID1A (AT-rich interaction domain 1A)
- ERBB2 (erb-b2 receptor tyrosine kinase 2)
- PTCH1 (patched 1)
- VEGFC (vascular endothelial growth factor C)
- SFRP1 (secreted frizzled related protein 1)
- SHH (sonic hedgehog signaling molecule)
- RUNX3 (RUNX family transcription factor 3)
- POSTN (periostin)
- NOTCH1 (notch receptor 1)
- PDCD4 (programmed cell death 4)
- CXCL12 (C-X-C motif chemokine ligand 12)
- CDKN2A (cyclin dependent kinase inhibitor 2A)
- KRT19 (keratin 19)
- TERT (telomerase reverse transcriptase)
- LGALS3 (galectin 3)
- MIR34A (microRNA 34a)
- S100P (S100 calcium binding protein P)
- FSCN1 (fascin actin-bundling protein 1)
- BRCA2 (BRCA2 DNA repair associated)
- YAP1 (Yes1 associated transcriptional regulator)
- IDH2 (isocitrate dehydrogenase (NADP(+)) 2)
- AKT1 (AKT serine/threonine kinase 1)
- AGR2 (anterior gradient 2, protein disulphide isomerase family member)
- MMP2 (matrix metallopeptidase 2)
- ABCB1 (ATP binding cassette subfamily B member 1)
- ESR1 (estrogen receptor 1)
- CCND1 (cyclin D1)
- BRAF (B-Raf proto-oncogene, serine/threonine kinase)
- STAT3 (signal transducer and activator of transcription 3)
- KRAS (KRas proto-oncogene, GTPase)
- SERPINB5 (serpin family B member 5)
- MACC1 (MET transcriptional regulator MACC1)
- APOB (apolipoprotein B)
- GPBAR1 (G protein-coupled bile acid receptor 1)
- PIK3CA (phosphatidylinositol-4,5-bisphosphate 3-kinase catalytic subunit alpha)
- EGFR (epidermal growth factor receptor)
- SPP1 (secreted phosphoprotein 1)
- ANXA1 (annexin A1)
- SNAI2 (snail family transcriptional repressor 2)
- FBXW7 (F-box and WD repeat domain containing 7)
- MMP7 (matrix metallopeptidase 7)
